Gene set: PMA1
Species: Saccharomyces cerevisiae
Database: YeastEnrichr library PPI Hubs BioGRID 2018
Set type: interaction partners of the named gene

Genes (100):
SFB3, KSS1, BRE5, HSP82, VID24, LSM1, SDS22, SPC1, NAF1, UBP13, SMT3, MEX67, YCK1, APL1, IXR1, COQ8, RPN10, ESC1, MSC7, SAS2, ERP2, COX20, DHH1, MIC60, RTC1,
VID30, SSA1, PMR1, NUS1, CTR9, PMP2, PEP12, ERV29, PMA1, YGR130C, HEK2, MID1, UBC, PMP1, DSN1, TOR1, SEN1, RLP7, PTC5, SLT2, RPB3, GAP1, FIN1, ERV14, RPN1,
CSE4, SBP1, EXP1, GAS1, SEC24, BAP2, RVB1, PMT1, CDC73, MLP2, NRD1, ARF1, TOR2, RPN11, PAF1, ECM29, BGL2, RVB2, MID2, ESF1, TAT2, SSC1, LEO1, IFA38, IST2,
ARN1, CBC2, PTK2, RPT5, PUF3, SUP35, SEG1, PUF2, LOA1, GBP2, PDR5, PAT1, DAP1, KT1, DRS2, VTC1, TOM1, UBP3, NHX1, BFR1, CMR1, HRB1, SAM50, RTF1, CDC28
